Organism: Bos taurus
Source: Gene Ontology annotations
Aspect: biological process
Evidence codes: IBA biological aspect of ancestor; IEA electronic annotation; ISS sequence or structural similarity

Genes annotated directly (4):
- ALOX5 (arachidonate 5-lipoxygenase): involved in, IEA
- FUT7 (fucosyltransferase 7): involved in, ISS
- S100A8 (S100 calcium binding protein A8): involved in, ISS; IBA; IEA
- S100A9 (S100 calcium binding protein A9): involved in, IBA; IEA; ISS

Further genes annotated to more specific terms (1):
PTN

GO term: leukocyte migration involved in inflammatory response
The movement of a leukocyte within or between different tissues and organs of the body contributing to an inflammatory response.
Identifier: GO:0002523
Parent terms: is a leukocyte migration; part of inflammatory response
Child terms with annotated genes: leukocyte chemotaxis involved in inflammatory response (2)
